# abc transporters general

Organism: Homo sapiens
Source: Harmonizome dataset KEGG Pathways
Set type: pathway
Association: protein-pathway associations from curated pathways
Measurement: association by literature curation

Genes (44):
TAP2 ABCB10 ABCA4 ABCC6 ABCG2 ABCA5 ABCA1 ABCA2 ABCB6 ABCG5 TAP1 ABCA9 ABCA13 ABCA3 ABCC5 ABCG1 ABCG4 ABCA7 ABCC9 ABCA8 ABCA6 ABCD4 ABCC4 ABCA12 ABCC11
ABCC3 CFTR ABCB8 ABCC1 ABCD3 ABCG8 ABCB7 ABCB9 ABCB5 ABCB4 ABCB11 ABCD2 ABCA10 ABCC2 ABCB1 ABCC8 ABCC10 ABCD1 ABCC12
